Organism: Homo sapiens
Source: Harmonizome dataset Klijn et al., Nat. Biotechnol., 2015 Cell Line Gene Expression Profiles
Set type: cell line
Association: gene-cell line associations by differential expression of gene across cell lines
Measurement: gene expression by RNA-seq

High expression (746):
MOSMO, PRR7-AS1, EIF3IP1, MIR630, SLC26A2, TMPRSS5, MCTS1, CAAP1, TGFA, MTAP, C5orf24, GTF2H3, SNRPE, PRKAG1, PXYLP1, EIF3I, WWTR1, MED31, MRI1, SNTB2, ZNG1F, TSNAX, MIR4315-1, MIR423, KLHL31,
NKIRAS1, NBPF12, ANKRD50, RASSF8, GFM2, CCDC102B, LOXL4, FIBP, SPRY2, CRIPT, STK4-DT, ATP5MK, MIA-RAB4B, TFB2M, HSD11B1L, GEMIN6, ANP32AP1, LOC644762, SNRPB2, HSP90B3P, UCHL5, PLAA, TIPRL, NDUFAF7, NDUFAB1,
PFDN4, CHMP5, DYNLT3, S100A13, RLIG1, LINC01465, SNORD65, INPP5F, TFB1M, CAPS, TPRKB, SERPINE2, UBXN2A, BABAM1, PHC2, C1QBP, ZCCHC24, ZNF812P, OAF, SNORD103A, GLRX2, DENND10P1, TOMM5, EIF2B1, PRELID3B,
POMP, PLIN2, C19orf53, SH2B3, SNORD119, WNK4, RARS1, USP46-DT, ARIH2OS, USE1, TRMT112, KLHL9, NDUFB6, LCTL, MVB12A, GPAT3, TMED7, RPS7, FBXW9, FANCB, GLRX3, AMACR, HEATR1, GNE, TRPV4,
TOR1AIP2, ERO1B, CSPG4, DARS2, PCID2, NHSL1-AS1, C1QTNF3-AMACR, FAM32A, DCUN1D5, CNIH4, PSMB4, TWF2, C5orf15, MOCOS, CMTM7, DIMT1, SDHB, FARSA, MINPP1, SNORA1, PRR4, SLC5A3, GPN3, IMPDH2, SLMO2-ATP5E,
MPG, PRKAR1A, CCDC71, SELENOH, PDHB, SNORA10, POLR2C, MPDU1, SLC20A1, RPS5, TMX4, ELP6, AASDH, EIF4A1, MGC72080, CENPH, EXOSC3, C15orf40, MRPS23, LOC728715, NIPAL3, NOC3L, PCLAF, CEMIP2, WDR83OS,
WDR83, MED17, ERCC1, USP19, SUCLG2, SENP3-EIF4A1, HIVEP3, ARL6, CXorf38, ANKRD36BP1, UBL7, IFT46, SDE2, C11ORF48, DYNC1LI1, RER1, BOLA3-DT, COMMD8, BPNT2, PYROXD2, AIDA, PURA, COL9A3, ITGA1, CADM4,
SCO1, RRAGA, RIC8B, SSR2, NBPF8, SNORD15A, TMEM33, FGFRL1, MIR564, SMUG1, EYS, DDX49, FAM86DP, TMEM223, SNORA8, SPRED1, PACRGL, MRPL20, FUBP3, HSBP1, STUB1, RPSA, PFDN2, GTF2A2, WRAP73,
SEMA3B, PUM3, ABHD10, ACTR6, ZNF26, CATSPER1, ABHD17B, UQCRH, LINC02878, SPCS1, SNORA75, SLC30A5, UBA3, LOC100287944, YIPF4, TIMMDC1, ZCCHC17, PFKFB4, MOCS2, ATP5F1E, TSNAX-DISC1, SNX1, RNF123, PPIE, RPL29,
EID1, PYGB, RPUSD3, MOK, UBL5, CDCP2, CYP27B1, TRIM62, PHC1, SNORD79, CDK2AP1, ST3GAL4, RABGGTB, RPAIN, PCBP4, TXNDC17, SF3B6, MPV17, SPRY4, CFAP36, REX1BD, MRPL50, LARP4, RPS6KA3, EXOSC4,
KLF9, RNF125, DPM1, LOXL3, RPL35, SHROOM2, CMC1, THEM4, EMG1, HAUS6, USP53, STOML2, MZT1, SFT2D2, ISG20L2, IFT74, TOR1AIP1, RPL32, CHUK, TRAPPC4, RPL6, ZNF738, SNORD1A, RPS6, CNPY2,
TRMT13, MPZ, SRGAP2, LOC283788, POLR2F, CHAC2, YEATS4, RPL9, TRMT10C, METTL2A, SNRPG, ZNF668, DHPS, SHISA4, CDKN1C, HSP90AB3P, SNORA50C, PAIP2, SRR, RPS2, CD58, LRRC39, STRAP, ZDHHC20, YRDC,
RPL36, GID4, SNORA13, DNAJC24, MYL6B, SCAMP3, CAMLG, PHLDA1, UQCRHL, MIR4653, CKS2, SH3PXD2A, DLEU2L, URM1, PRPF4, CDC37L1, CCT2, TAF7, BTBD18, ETV4, BNIP1, NOL6, SLC2A13, IFIT5, NFS1,
GAPDH, CCT4, WDR45, ZNF200, MORN2, EIF3M, METTL2B, ELP5, COL11A2, WDR73, MLX, ACADVL, GNAS, INTS14, SNRPD2, FUZ, FAM20B, NUP37, RPL36A, TFAP2C, ABHD17C, PCNP, SDHAF2, GDF11, FAM133B,
TVP23A, SELENOK, CCNH, DTWD1, CEBPZOS, UTP6, YY2, TRUB2, MTX3, PGM2, RCN2, PDZD7, PIGV, SNORD77, CIAO2A, TGDS, UGGT2, IGF2BP3, TTC31, SPON2, FLJ44635, SLC25A11, ZBED8, SLC4A7, MIRLET7D,
ARL15, TMEM256, DDOST, TASOR, MIR4737, KLHL20, ITGB3BP, CCDC77, CNP, LSM5, TMEM17, PRH1-PRR4, TXK, LYPLA2, RWDD4, HTRA2, PTS, RPS21, MRPL28, SELENOW, MOCS3, CD74, POMGNT1, DDX47, DSCC1,
MIR1244-2, KGD4, NFATC2, MRPS18C, PRPF38A, HSPH1, NIP7, RPL13AP20, CCDC126, B4GALT6, LHB, EP400P1, YWHAE, MRPL42, DCPS, POLR3G, RPGR, IMMT, LEKR1, CSKMT, TOR1A, WDR3, DENND6A, NDUFA2, ZSCAN5A,
PSMD6, ZNF234, NDUFA11, LIX1L, SHQ1, BTF3, THOC5, G3BP1, RPL15, EXTL2, PHF23, VMA21, MFAP2, NDUFS2, DERL2, MSANTD4, CTHRC1, RAD23A, RPL39, POGLUT2, TAF1A, SNORD101, SNORD47, LRRC73, ALKBH8,
UBA52, RXYLT1, LOC644961, ATP5F1EP2, TRUB1, NOTCH2NLA, LOC642236, RPL21, TMEM179B, MICU2, BIN3, NT5C, PHB2, C1orf53, UBE2E1, DCDC2B, RPL24, TTF1, DUSP12, DCAF13, SRPRA, NPAS2, RPS15AP10, ZNF562, PFN4,
TOMM70, PTENP1, AASDHPPT, ARHGAP12, LRATD2, PSMB7, FAM216A, IRS2, GPATCH2, RPS6KC1, STX10, ADSS2, LRIG3, ACOT7, MTPN, LUZP6, EXOSC5, RPL27, PFDN5, SLC35H1, ANGEL2, CDK4, G6PC3, VGF, TSR1,
AMOTL1, MYG1, EMILIN1, CA5B, TRAF1, GABARAPL2, LOC440600, BBS10, XTBD1, NARF-IT1, KIFAP3, CCSAP, TMEM128, PTCD2, GSN, BORCS8, UQCRQ, DGUOK, PUS3, SNHG17, MSH3, ATAD1, LZTS2, FTSJ3, NACA2,
COG8, PMP22, ZFP91, BTBD3, CMTM6, FBXO22, RFK, B3GNT7, RCAN1, FAM217B, ADAT1, EXOSC2, LTAP1, MCL1, ISG20, SLIRP, RNU7-1, SNAPC1, ZNF513, LOC100287497, S100A6, BFAR, LOC100289092, HMGN2P46, PIBF1,
PPFIBP1, CTSK, MRPL34, MRPL24, TUBE1, DDA1, MIP, ISY1, TUBB1, POLR2G, RPLP1, PDE12, NDUFB7, DHX8, AP2S1, JMJD8, ENTREP3, RYK, SNORA23, C16orf86, AZIN2, GADD45GIP1, RHBDF1, PAICS, DYNLL1,
CDON, SRGAP2B, TPT1-AS1, CLIC4, MANF, S100A5, CSNK1G3, HSPA8, CTSC, BPNT1, ATG12, NSMCE4A, KXD1, CLDND1, RFC3, TMTC2, PTGES3, COA6, SH3BGRL3, TM2D1, HEMK1, TLE4, ZNF232, ZNF814, TMCO1,
S100A1, ZMYND8, ITGA10, GRAMD1B, C3orf38, MRPL33, NPIPA3, HLA-DMA, ABHD13, TMEM183BP, SMIM20, FH, TRIM23, RBPJ, AK2, VPS25, ANXA1, SLF1, LOC145783, ATF1, PMPCA, TEX30, CPOX, AASS, PSMC4,
CDK5, AKT3, MMP19, TPT1, S100A3, GNG12, RAB14, RNF145, ARNT2, SLU7, LOC728024, LOC642361, ACOX2, GCGR, NME1, DDX59, COPS7A, NAA20, HR, GNPDA2, ELOA, CHAMP1, MICOS13, SAAL1, ZNF876P,
ATE1, OSBPL10, UQCC4, PRAF2, SPARC, CPSF3, MED8, ZRANB2, ULK4, LRRIQ3, TOMM20, ENTR1, UTP14A, HLA-DMB, TMEM263, ATOX1, NGFR, SEC61G, JAGN1, AEN, GALE, RAB11FIP2, MRPS22, AP1M1, GULP1,
RPS3A, COPE, LTBP3, GCFC2, FCRLB, AXDND1, TEX10, ACSL3, ADPRM, LOC645405, ERBB3, SNORA68, CATSPERE, DMAC1, PIGF, KDSR, UBR1, RPL22L1, SPC24, MMADHC, YIPF2, PRDX3, IMPA1, CLNS1A, COX17,
UTP11, ENO1, THADA, CUL4A, SLC45A3, KCNN4, STK17A, HPRT1, CMPK1, GAPVD1, ZNF506, DUSP6, ACY1, LOC100507599, NHP2, NDUFA13, DCAF16, EARS2, SRP54-AS1, DHFR2, DUT, SNX10, MRPL53, HOMER1, MPI,
STIM2, OMA1, NME2, ODAD4, ZRANB2-AS1, CNOT10, EEF1G, ZBED11, FBXL9P, MRPS27, CHPT1, NBPF11, ASB6, CWF19L1, ABHD14A-ACY1, SCOC, LOC338667, ANKH, SPRED3, ZDHHC21, NEK7

Low expression (816):
GORASP2, PPIG, MIR1227, TLK1, TMEM217, DYNC1I2, MIR761, H2BC4, ABCA17P, SETX, DGCR11, HOMEZ, IL23A, PODNL1, MT-TK, DTX2P1-UPK3BP1-PMS2P11, MT-TF, SMG1P2, SNORD4B, MLH3, LOC100131655, MASP2, SNORD88C, GARNL3, UBOX5-AS1,
KLF16, LRBA, RSPH9, SNORD89, MT-TV, PLPBP, NOSTRIN, CMYA5, DRP2, EOLA1, LOC143188, LOC100506207, CATSPERH, RRN3P3, LOC100507634, MT-TL1, MTLN, MPL, CEL, SNORA41, LOC729088, LRRC37A3, LOC100506562, ST7-OT4, YWHAH-AS1,
H4C8, MIR877, P2RX4, FLJ21408, UNC79, RNR2, CNPPD1, PER2, FBXO48, H2AC17, POLN, AGAP5, FES, SLC9A3, FN3K, RPL23AP7, C2orf92, PUDP, ADGRG2, SLC9A3-OT1, GHRL, ESS2, CCT6A3P, FHIP1B, SDHAP1,
CYB5R5, PCF11, ZNF785, PIK3IP1, GLS2, DENND6B, CENPI, CIRBP-AS1, GUSBP4, FAM120A2P, SPATA32, MT-ND6, GMDS-DT, SCARNA22, POLR2J3, SYNE4, ZFYVE26, ZNF322, MAK, H3C10, SNORD33, FUT4, LOC653712, TSR2, PARGP1,
METTL8, SNAI3, SFT2D3, YTHDC1, CRY2, BCO2, AOX2P, SPC25, STK38, RREB1, SOCS1, FOXP1, RUBCN, ZNF638-IT1, TRIM26, WDR20, MTMR3, SLC2A8, TTN-AS1, MT-TM, CFAP251, MIR4461, SLC22A23, TSSK2, TBC1D22B,
ZSCAN26, TMEM253, SPATA31H1, TSTD3P, MYO15A, SPDYE1, STS, ILRUN, FSCN2, WASH3P, BBOF1, FLACC1, LOC729737, FAM86EP, ABCF3, PBLD, VPS8, ZSCAN31, SMG1P5, GCNA, SRRM2-AS1, TTC16, DGCR2, TMC2, AK9,
LINC00999, SCAPER, MIR1254-1, TSNAXIP1, QRICH2, GAN, PPP1R36, LOC100505716, CC2D2B, SOX7, MEIOB, GRIN3B, CCDC9, INE1, ZSWIM9, SNORA20, ZNG1B, LINC00910, DCAF13P3, NEK3, OSGEP, IWS1, MPZL3, MARVELD2, LOC728323,
LOC100287290, ELMOD3, ATP9B, ZBED5-AS1, CDKAL1, LOC100288152, WASHC2C, SLC13A4, LSMEM1, LCK, KRTCAP3, AAMDC, SSB, TOM1, EIF4ENIF1, MTRNR2L2, AP3M1, RPL23AP82, RNF168, LOC100506379, MSS51, MCEE, MIR1178, TBC1D3, TRIM69,
RAB3GAP1, ANP32CP, C2CD2, SAXO2, MT-ND5, MTND2P28, LTC4S, LOC100506870, PACS2, LINC00471, RNF4, LOC100128416, RANBP2, PROX2, FCGRT, ZNF19, MRTFA, TRMT2B, LOC100506922, USP49, H2BC11, ESR2, LOC100289511, MAP7D2, CCNK,
TEX2, LOC100508782, MT-TQ, ST7-AS1, TMCC1, MAPK8IP2, PI4KAP2, MEGF6, SOD2, TMEM187, INSIG2, COX7A1, FASTKD1, ZNF839, PKP4, VOPP1, WDSUB1, BRD1, STIM1, CAGE1, APRG1, APOM, DVL3, FOXO3, POR,
SNORD51, PHAF1, RASD1, UFL1, LASP1NB, GRIN1, KCTD21, RTL10, HSBP1L1, SNORD67, TMPRSS6, SIK1, ATXN1L, BTBD7, CAMSAP1, CCDC191, MIR4687, IRAG1, SATL1, CKMT2, VCPKMT, SLC60A2, CFP, SPCS2P4, SNORA71E,
PSTPIP2, SNORA52, HPS3, IFT27, SLC17A7, LOC100289495, MVD, CNNM3, RAPGEF1, POU5F1, FGF18, MUM1, NUDT9, GPRASP1, TREX2, LRRC37B, MYLK4, MAP3K8, STK39, MT-TD, LOC100506551, NFIL3, LIMK2, C6orf47, PNCK,
CCT6B, HS6ST1, AOC3, MGC16142, RETREG2, PIP4P1, TOMM20L, RRP1, FOXP4, SCARNA17, MIR4775, ASMTL, OPA1, ZNF761, MICAL2, MTERF4, SAYSD1, MED23, MIR4641, USP54, LINC01347, GRK3, CHD5, ZC3H6, NDUFA6,
ZGLP1, SLC67A2, PIGZ, DOP1B, NDUFV3, HBS1L, SAP130, TTLL13, RRP7BP, ODAD1, ZNF142, GMEB2, SMG1P1, TANGO2, ALS2, DCST2, MYBPC3, LRGUK, NDUFA10, RNF122, PCSK4, MT-ND4L, H2BC17, SUSD6, PHKA2-AS1,
ATE1OSP, LOC100128164, SNORD54, UBR3, NUDT14, GRK6, DNAH12, LOC100132287, MIR939, FBXO8, WDR53, DRC10, LOC100506990, SRSF5, TTC3, CFLAR, XKR8, LOC285074, AP5M1, GK, SPATA1, RBM17, SNORD103B, HIC1, DGCR8,
TRIM39, HNRNPH3, GGNBP2, MT-TE, LOC100130157, ZFAND3, ADAT3, AMN, ANKMY2, USP36, LOC100506325, LOC100507306, FICD, LOC100507487, RAB42, CABLES2, GPHRA, AFDN, SCOC-AS1, LOC100128653, SGPL1, AFF1, GPR35, SMG1P3, SEC24B-AS1,
HYCC2, DBIL5P, FBXO34, LMAN2L, PILRA, TRIM17, ATAD3C, KCNH2, CGNL1, DAAM1, ABHD4, MYH9, GRIN2D, CCDC146, PMS2P2, NFKBIA, BCR, TCF3, PSEN1, GRAMD2A, OVOL3, RN7SL1, CEP128, PTK2B, FGGY,
SLC61A1, UBAP1L, SCARNA13, H3C4, CFLAR-AS1, C4B, HPD, ZNF652, IFNGR1, PSMD6-AS2, KANSL2, ZNF195, TAS2R68P, RASIP1, ADCK1, MIR4746, SMCHD1, DRC9, UBOX5, LSS, MUC12, SEC62, PI4KAP1, ZNF862, SLC25A23,
STOX1, ZFYVE21, GHRLOS, C8G, GALM, CRKL, TMEM74B, ITGAM, ZNF79, FAM87B, PMS2P3, CELF5, KMT2E, SNORD25, BRF1, EPC1, CAMKK2, C11orf16, APLF, UBXN4, BLTP3A, EPN3, TRAK2, YLPM1, CMIP,
CCER2, TACR2, LOC730081, SLC25A41, PLAC8L1, PAXIP1-DT, MIR3618, PABIR3, TAS1R3, CTDSP1, DENND10, C4A, SLC25A18, SLC11A2, SLC35B3, HECTD1, ARVCF, RPP38-DT, CBFA2T2, LOC100506746, ARID4A, RNF43, C15orf62, MZT2B, PDXK,
DDX41, UBAP2, ETV3L, STXBP2, DNPEP, LOC401052, JADE3, UBR2, HPS4, DHRS12, PPP1R3E, LOC441124, MBP, ACHE, FOXK1, DCAF11, DNAJC28, NMRK1, TGFBRAP1, MCF2L2, ZMIZ2, LNPK, MPZL1, CNDP2, MIR570HG,
CCDC81, BCL7A, ZNF555, GNRH2, C14orf93, EPS8L1, RALGAPA1, SLC45A4, CEP162, CFAP70, CDYL, NAPSA, TMEM131, MT-TT, HSD17B6, TAPBP, LOC100294145, H3C2, MT-CO2, DCLRE1C, MYC, PHC3, ALDH6A1, CRYBB2P1, PLCD4,
PTPN18, ZNF319, ZC3H7B, SUSD1, ACTR3, RIMS3, CYP51A1-AS1, TSPYL1, LOC646999, PPIP5K1, HIVEP1, NAGA, C6orf52, CHST5, HNRNPH2, ATF6B, ZC3H3, GSE1, TMEM127, SLC22A20P, MAN2B2, MIR4741, FANCE, LDAF1, PFKL,
MT-TC, HMGCS1, TJP3, EPB41L5, TRAPPC10, MIR922, LOC100510710, RAB33B, LOC399491, CPSF4L, LOC100133315, RNF10, FHIT, RNPEPL1, CHMP4B, SMPD4, PPFIBP2, PTAFR, RTN4IP1, PGM2L1, KLHL22, OCIAD2, PHOSPHO2, DNM1P35, PPP2R5E,
POLR2E, TM2D2, PLEKHG4B, ACYP1, TOLLIP-DT, PDXDC2P, BTNL9, MORC2-AS1, TMEM51-AS1, ZNF805, METTL5, PNRC2, KCTD21-AS1, ANGEL1, SIM2, TRIM39-RPP21, RSRC1, ZNF765, HEBP2, ELF4, FCF1, FOXK2, IL20RB, NEK9, APOBR,
TTLL5, ZNF747, GBA1LP, GNAZ, DDX11-AS1, MARCHF7, TFR2, ATG9B, SLC38A12, LINC00674, ARID3B, ZNF250, PVT1, CAPN1, GCSAM, FZD5, DHRS7, ABCA7, GRIN2C, CARMIL3, ZNF48, BLOC1S3, PPARD, CCDC127, ZNRF3,
NADSYN1, MAP3K14-AS1, TULP4, ZNF613, NPIPB5, TNFSF13, LGMN, EIF4G1, EIF4E3, ZRANB3, LINC01061, EPG5, DNMT3B, FER1L5, VPS13A-AS1, MLANA, NCF2, MIR4743, TMSB4X, IL4I1, TRIM78P, SYNE2, RNF146, MDC1, AP5Z1,
PLEKHM1P1, CCNI2, ZNF57, EFCAB14-AS1, CRACR2B, PITX1, TMEM184B, ZFAND2B, ZNF2, CCDC93, KCTD14, SYTL3, SLC43A2, LINC00921, PAOX, C1S, PIAS4, RPGRIP1, CCHCR1, MROH1, C4B_2, MT-TP, ALPK3, SOX4, TMEM41A,
RBM25, CD79A, ZNF845, CEP19, DHRS4L1, ABHD16A, LOC100505549, KLF13, SRF, WNT2B, ARRDC3-AS1, TBCD, MT-TW, REXO1, ZCWPW1, KMO, MIDN, ZNF385C, ATP8B1, PARL, ZNF271P, TAPBPL, STARD5, MIR2110, MGC27345,
HCG25, TMEM86B, AGAP1, SIRAL2, ZNF777, CIPC, PRKRA, GUCA1B, ARHGAP45, HDAC6, MTCH1, MIR4453, HSDL2-AS1, NME6, MOB3B, MT-TY, KDM2A, NEB, TTC21B, ORMDL1, P4HTM, ODC1, PPM1L, SETD3, MTRNR2L8,
ACO2, PRRC2A, DIP2A, PNMA1, GTF2H4, ZC2HC1C, JOSD1, KRABD5, CCM2, IL18BP, ZKSCAN4, SLC38A7, RAB35, LOC100128288, DLG1-AS1, PLAGL2, DUSP28, ASCC2, MAST1, BTN2A1, PPP1R7, R3HDM4, CYP2R1, NAIP, MT-TS1,
LINC01128, LOC440434, CD2AP, MT-ATP6, CDC42SE2, CCNT2-AS1, MARCHF3, STXBP5-AS1, GFOD1, TPST2, DNAL4, BRD7, TPSG1, UBE2Q2P1, ULBP1, BLTP1, SLC2A5, TTN, IRAK1BP1, CLN6, POLR1A, LOC100507053, ACTR3C, URGCP, ERG28,
MSRB2, SQLE, CP, CCDC148, RNF19A, CARMIL1, CAMSAP3, RABL3, RALBP1, MCM3AP-AS1, STARD7, DENND2D, CASZ1, CD24, ZNF23, MT-TI

Set: A-375
